eosinophil fate commitment
Canis lupus familiaris, Gene Ontology annotations

The process in which the developmental fate of a cell becomes restricted such that it will develop into a eosinophil cell. A eosinophil is any of the immature or mature forms of a granular leukocyte with a nucleus that usually has two lobes connected by one or more slender threads of chromatin, and cytoplasm containing coarse, round granules that are uniform in size and which can be stained by the dye eosin.

Identifier: GO:0035854
Synonyms: eosinophil cell fate commitment
Parent terms: is a cell fate commitment; part of eosinophil differentiation
Aspect: biological process
Evidence codes: IEA electronic annotation

Genes annotated directly (2):
- GATA2 (GATA binding protein 2): involved in, IEA
- GATA1 (GATA binding protein 1): involved in, IEA
